GLUD2 (Homo sapiens): relations recorded in curated interaction databases

GLUD2 interacts with ATF2 (IntAct/BioGRID) [PMID 22304920]; BCAR1 (IntAct) [PMID 28007913]; CBX4 (BioGRID) [PMID 21288202]; CDC42 (BioGRID) [PMID 31871319]; CEP135 (IntAct/BioGRID) [PMID 26638075]; CEP164 (IntAct/BioGRID) [PMID 26638075]; CLEC16A (BioGRID) [PMID 36538041]; CLPP (IntAct/BioGRID) [PMID 26058080]; CRBN (BioGRID) [PMID 26990986]; DHFR2 (BioGRID) [PMID 34079125]; GATD3 (BioGRID) [PMID 33961781]; GLUD1 (IntAct/BioGRID) [PMID 26186194, 28514442, 33961781]; HYPK (BioGRID) [PMID 23272104]; KLHL22 (IntAct/BioGRID) [PMID 28514442, 33961781]; MAP1B (BioGRID) [PMID 35777956]; MCM2 (BioGRID) [PMID 25963833]; MED4 (IntAct/BioGRID) [PMID 25281560]; METTL14 (BioGRID) [PMID 36597993]; MOV10 (BioGRID) [PMID 22658674]; MYC (IntAct) [PMID 20195357]; NPM1 (BioGRID) [PMID 34079125]; PIAS3 (BioGRID) [PMID 21288202]; PTGR2 (BioGRID) [PMID 35831314]; RAC2 (BioGRID) [PMID 31871319]; RAC3 (BioGRID) [PMID 31871319].
GLUD2 interacts with RARA (BioGRID) [PMID 34079125]; RFPL4B (BioGRID) [PMID 33961781]; RNF2 (BioGRID) [PMID 24457600]; RPN1 (BioGRID) [PMID 34079125]; SBF1 (BioGRID) [PMID 25659891]; SH3GL3 (IntAct/BioGRID) [PMID 31980649]; SHMT2 (BioGRID) [PMID 22658674]; TOM1L1 (IntAct/BioGRID/HPRD) [PMID 16169070]; TRIM36 (BioGRID) [PMID 34079125]; TRIM67 (BioGRID) [PMID 36215168]; TRMT10C (IntAct) [PMID 18984158]; TSPAN5 (BioGRID) [PMID 33961781]; UBE2I (BioGRID) [PMID 21288202].